Organism: Homo sapiens
Source: Human Phenotype Ontology gene annotations

Genes with this phenotype in their diseases (34):
- PRPH2 (peripherin 2): Adult-onset foveomacular vitelliform dystrophy (ORPHA:99000, frequent)
- RAB27A (RAB27A, member RAS oncogene family): Griscelli syndrome type 2 (ORPHA:79477, occasional)
- PDZD7 (PDZ domain containing 7): Usher syndrome type 2 (ORPHA:231178, very frequent)
- KANSL1 (KAT8 regulatory NSL complex subunit 1): Koolen-de Vries syndrome (OMIM:610443, 10/22)
- XYLT2 (xylosyltransferase 2): Spondylo-ocular syndrome (ORPHA:85194, very frequent)
- HARS1 (histidyl-tRNA synthetase 1): Usher syndrome type 3 (ORPHA:231183, very frequent)
- MYO5A (myosin VA): Griscelli syndrome type 1 (ORPHA:79476, very frequent); Griscelli syndrome type 3 (ORPHA:79478, occasional)
- MLPH (melanophilin): Griscelli syndrome type 3 (ORPHA:79478, occasional)
- SNRPN (small nuclear ribonucleoprotein polypeptide N): Prader-Willi syndrome due to paternal deletion of 15q11q13 type 2 (ORPHA:177904, frequent); Prader-Willi syndrome due to paternal deletion of 15q11q13 type 1 (ORPHA:177901, frequent); Prader-Willi syndrome due to imprinting mutation (ORPHA:177910, very rare); 3 more
- GPR143 (G protein-coupled receptor 143): X-linked recessive ocular albinism (ORPHA:54, very frequent)
- ADGRV1 (adhesion G protein-coupled receptor V1): Usher syndrome type 2 (ORPHA:231178, very frequent)
- MC1R (melanocortin 1 receptor): Oculocutaneous albinism type 2 (ORPHA:79432, frequent)
- TYR (tyrosinase): Oculocutaneous albinism type 1A (ORPHA:79431, very frequent); Oculocutaneous albinism type 1B (ORPHA:79434, very frequent)
- SLC45A2 (solute carrier family 45 member 2): Oculocutaneous albinism type 4 (ORPHA:79435, frequent)
- AP3D1 (adaptor related protein complex 3 subunit delta 1): X-linked recessive ocular albinism (ORPHA:54, very frequent)
- WHRN (whirlin): Usher syndrome type 2 (ORPHA:231178, very frequent)
- MYO7A (myosin VIIA): Usher syndrome type 2 (ORPHA:231178, very frequent)
- UBE3A (ubiquitin protein ligase E3A): Angelman syndrome due to maternal 15q11q13 deletion (ORPHA:98794, frequent); Angelman syndrome due to paternal uniparental disomy of chromosome 15 (ORPHA:98795, frequent); Angelman syndrome due to a point mutation (ORPHA:411511, frequent); 1 more
- TYRP1 (tyrosinase related protein 1): Oculocutaneous albinism type 3 (ORPHA:79433, frequent)
- NDN (necdin, MAGE family member): Prader-Willi syndrome due to paternal deletion of 15q11q13 type 2 (ORPHA:177904, frequent); Prader-Willi syndrome due to paternal deletion of 15q11q13 type 1 (ORPHA:177901, frequent); Prader-Willi syndrome due to imprinting mutation (ORPHA:177910, very rare); 1 more
- CLRN1 (clarin 1): Usher syndrome type 3 (ORPHA:231183, very frequent)
- ATP10A (ATPase phospholipid transporting 10A (putative)): Angelman syndrome due to imprinting defect in 15q11-q13 (ORPHA:411515, frequent)
- IMPG2 (interphotoreceptor matrix proteoglycan 2): Adult-onset foveomacular vitelliform dystrophy (ORPHA:99000, frequent)
- OCA2 (OCA2 melanosomal transmembrane protein): Angelman syndrome due to maternal 15q11q13 deletion (ORPHA:98794, frequent); Prader-Willi syndrome due to paternal deletion of 15q11q13 type 2 (ORPHA:177904, frequent); Prader-Willi syndrome due to paternal deletion of 15q11q13 type 1 (ORPHA:177901, frequent); 2 more
- BEST1 (bestrophin 1): Adult-onset foveomacular vitelliform dystrophy (ORPHA:99000, frequent)
- ARSG (arylsulfatase G): Usher syndrome type 3 (ORPHA:231183, very frequent)
- USH2A (usherin): Usher syndrome type 2 (ORPHA:231178, very frequent)
- CEP78 (centrosomal protein 78): Usher syndrome type 3 (ORPHA:231183, very frequent)
- PITX2 (paired like homeodomain 2): anterior segment dysgenesis 4 (OMIM:137600, very frequent)
- LYST (lysosomal trafficking regulator): Chédiak-Higashi syndrome (ORPHA:167, frequent); Chediak-Higashi syndrome (OMIM:214500)
- IMPG1 (interphotoreceptor matrix proteoglycan 1): Adult-onset foveomacular vitelliform dystrophy (ORPHA:99000, frequent)
- SOX10 (SRY-box transcription factor 10): Waardenburg syndrome type 2E (OMIM:611584, 1/1)
- MAGEL2 (MAGE family member L2): Prader-Willi syndrome due to paternal deletion of 15q11q13 type 2 (ORPHA:177904, frequent); Prader-Willi syndrome due to paternal deletion of 15q11q13 type 1 (ORPHA:177901, frequent); Prader-Willi syndrome due to imprinting mutation (ORPHA:177910, very rare); 1 more
- MT-TS2 (mitochondrially encoded tRNA serine 2 (AGU/C)): Usher syndrome type 3 (ORPHA:231183, very frequent)

Further genes annotated to more specific terms (23):
- MMP23B (matrix metallopeptidase 23B)
- BLOC1S5 (biogenesis of lysosomal organelles complex 1 subunit 5)
- HSPG2 (heparan sulfate proteoglycan 2)
- DTNBP1 (dystrobrevin binding protein 1)
- PDPN (podoplanin)
- CASZ1 (castor zinc finger 1)
- GABRD (gamma-aminobutyric acid type A receptor subunit delta)
- PRKCZ (protein kinase C zeta)
- LUZP1 (leucine zipper protein 1)
- BLOC1S3 (biogenesis of lysosomal organelles complex 1 subunit 3)
- EPG5 (ectopic P-granules 5 autophagy tethering factor)
- HPS5 (HPS5 biogenesis of lysosomal organelles complex 2 subunit 2)
- BLOC1S6 (biogenesis of lysosomal organelles complex 1 subunit 6)
- HPS6 (HPS6 biogenesis of lysosomal organelles complex 2 subunit 3)
- RERE (arginine-glutamic acid dipeptide repeats)
- HPS1 (HPS1 biogenesis of lysosomal organelles complex 3 subunit 1)
- SKI (SKI proto-oncogene)
- KCNAB2 (potassium voltage-gated channel subfamily A regulatory beta subunit 2)
- HPS4 (HPS4 biogenesis of lysosomal organelles complex 3 subunit 2)
- SPEN (spen family transcriptional repressor)
- UBE4B (ubiquitination factor E4B)
- PRDM16 (PR/SET domain 16)
- AP3B1 (adaptor related protein complex 3 subunit beta 1)

Phenotype: Iris hypopigmentation
An abnormal reduction in the amount of pigmentation of the iris.
Identifier: HP:0007730
Synonyms: Light eye color; Light eye colour; Reduced iris pigmentation
Parent terms: is a Abnormal iris pigmentation
Child terms with annotated genes: Ocular albinism (29)
